# gamma-secretase complex

Organism: Xenopus tropicalis
Source: Gene Ontology annotations
Aspect: cellular component
Evidence codes: IBA biological aspect of ancestor; IEA electronic annotation

A protein complex that has aspartic-type endopeptidase activity and contains a presenilin catalytic subunit (either PSEN1 or PSEN2), an APH1 subunit (multiple genes and splice variants exist), nicastrin (NCT), and presenilin enhancer (aka PEN-2 or Psenen), as the core complex. Variants of the complex with different subunit compositions differ in localization and specific substrates. Additionally, variants of the complex exist that contain a additional regulatory subunit as well as the four core subunits; known regulatory subunits include gamma-secretase-activating protein (aka gSAP), TMP1 (aka TMED10), and CD147 antigen (aka basigin). Gamma-secretase cleaves type I transmembrane protein substrates, including the cell surface receptor Notch and the amyloid-beta precursor protein.

Genes annotated directly (4):
- psenen (presenilin enhancer, gamma-secretase subunit): part of, IBA
- aph1a (aph-1 homolog A, gamma secretase subunit): part of, IEA; IBA
- psen1 (presenilin 1): part of, IBA
- psen2 (presenilin 2): part of, IBA

Identifier: GO:0070765
Synonyms: presenilin complex
Parent terms: is a plasma membrane protein complex; is a catalytic complex
